regulation of proteolysis
Homo sapiens, Harmonizome dataset GO Biological Process Annotations 2015

Any process that modulates the frequency, rate or extent of the hydrolysis of a peptide bond or bonds within a protein. (Gene Ontology, GO_0030162)

Link: http://amigo.geneontology.org/amigo/term/GO:0030162
Set type: biological process

Genes (650):
HDAC2, FASLG, USP36, DPEP1, BUB1, PYCARD, PSMB4, AGT, NSMCE2, PLK3, USP7, SVIP, APC, CST1, RHBDF1, ATRAID, SERPINA4, AVP, F2R, HSP90AB1, CSNK2A1, PEBP1, EGLN3, CUL1, ARRB2,
NLRP3, WFDC2, A2M, DAPK1, FURIN, PICALM, SERPINB7, IL6, CST5, IFNG, TNFRSF1B, SFRP2, PSMB3, UACA, MAPK9, ADAM9, CASP14, AURKA, CAV1, PSMD7, GPER1, USP4, PAX2, ANAPC4, USP10,
MDM2, PDCD6, PSMD8, F3, NLE1, CTSH, TRAF2, SMAD3, FADD, PRKACA, SLPI, BIRC3, KCNE2, PLK1, ROBO1, MEN1, MEFV, PSEN1, USP45, SERPINB13, PI3, DDRGK1, AXIN1, CASP7, ANP32B,
PDCD5, USP17L13, CAST, TLK2, RAG1, BCL2L10, SERPINF1, USP13, SUMO2, OSBPL7, SERPINI2, CLN8, ITIH4, LXN, UCHL5, CTSC, TNF, NRDC, ARL6IP5, FGFR4, ANAPC11, OGT, USP6, CCN1, SERPINB11,
R3HDML, CDKN2D, TRIB3, P2RX1, F2, UBE2K, MGMT, TIMP3, TNFRSF10B, XBP1, S100A9, SOX7, PSMC2, BAG5, USP21, NLRC4, JAK2, PSMB9, TEX14, SPOCK1, TAF1, USP51, USP5, WFIKKN2, PPARG,
PSMB11, PSMC4, USP9Y, SPINK5, PLK2, DAB2IP, SMC5, CR1, PSMB2, ECM1, SPINK2, PTTG1, USP16, UBE2E1, MMP14, USP17L17, PDCL3, PINK1, S100A8, AHSG, ITIH3, LCN1, C5, ARAF, REST,
SPINK1, ADAM8, IFI27, USP19, UBQLN4, TFAP4, BCL2L11, VIL1, WFDC12, CCAR2, SPP2, HRG, PTEN, XIAP, PSMC1, SMAD7, SERPINB3, USP42, WFDC8, USP17L22, EIF2AK3, USP29, BCL2L12, CEBPA, PRDX5,
COL28A1, CDC26, BAG6, CASP1, TRIM67, ANAPC1, USP48, PRKCG, MAD2L1, FZR1, RNF139, N4BP1, SHH, PSMD2, ANAPC2, SPINT1, SERPINB6, CASP8, FOXL2, CENPF, AURKAIP1, BAK1, PSMD1, ANAPC10, PSMB6,
CRB2, DAP, WFDC10A, TFPI2, KLF4, ITIH5, NLRP12, SH3RF1, TNFRSF10A, SERPINI1, PSMA2, PSMD6, RENBP, TPR, PCOLCE2, PSME3, OGA, RECK, PIDD1, PMAIP1, USP17L19, PSMD12, SERPINB10, CPAMD8, SERPINB4,
NGF, DTHD1, UBE2D1, GPI, BIRC6, PSMC3, USP37, MMP9, THBS1, NKD2, DISC1, CST6, USP17L10, SSPOP, ACVR1C, USP20, NGFR, GPC3, PDCD2, USP17L20, NLRP2, CRYAB, SERPINF2, CIDEB, FABP1,
WFDC5, CARD8, VCP, BEX3, GAS6, HIP1, USP2, SPINK9, USP33, GSAP, TPD52L1, PRKN, SERPINB9, BTRC, UFL1, DIABLO, PI15, USP17L18, DVL1, USP17L12, CST9, CSNK2A2, CRADD, LRRK2, NR1H2,
CAV3, COP1, TTK, USP18, BAX, COL6A3, EGF, CLN6, UBE2C, NELL1, USP11, DNAAF4, TRIM32, CARD17P, NEK6, DAB2, SKP1, USP30, ACER2, KNG1, HGF, PIAS1, PLAT, LTBP4, WFDC10B,
CASP10, TIMP4, SH3D19, GPX1, IST1, USP38, DHCR24, CD44, SERPINE2, USP17L5, BCL10, HERPUD1, SUMO1, MT3, PKD1, WNT1, HMSD, SFN, SORL1, SERPINA10, ITIH1, IL33, WFDC3, HSPD1, IL24,
SNX33, STUB1, CST7, SOCS4, PSMC6, PSMB7, CSTA, RPS6KA3, MICAL1, SPINT2, SERPINC1, CLN3, USP14, TRIM39, BID, FBXO5, SERPINB12, TP63, PARL, PSMA4, USP47, PTK2, TNFSF15, SERPINH1, NOL3,
PSMA3, DNAJC1, SPINK14, SERPINA5, FBLN1, SNCA, APP, DLGAP5, SPINK8, SERPINB8, YWHAE, CSTL1, BIRC7, IFI6, MAD1L1, TIMP2, FAM162A, CUL3, PAPLN, CD27, SUMO3, MTCH1, USP1, ANAPC5, CDH1,
PCSK1N, CST2, PSMD3, NAIP, EPHA7, HMGB1, PSMB1, SERPINA7, PSMD11, CST4, GNA12, PBK, SPINK6, APLP2, IFI16, RAF1, CLPX, USP35, CSTB, FIS1, PSMG2, IDE, ADRA2A, TBC1D10A, HFE,
TRIAP1, USP31, IL10, WFDC1, COL7A1, ALOX12, MYC, CYCS, FBXW7, MAP3K5, RNF180, SERPINB2, SIRT2, BIRC5, USP3, USP22, PSMD5, PCID2, CASP3, BAD, PSMB10, RPS6KA1, PI16, NLRP1, CDC23,
TNFAIP8, USP17L2, USP34, TFAP2B, RPS27L, CST11, HDAC6, DNAJB6, AIM2, SERPINA6, APOE, CCN2, RIPK1, TFPI, RAD23A, POR, PACSIN3, IL1B, SERPINE3, SNX9, CDKN1B, FBXO22, ZFAND2A, NUB1, CDK5,
SMURF1, INTS1, UMODL1, USP9X, PTK2B, COL4A3, USP26, SRC, SERPINA1, ASPH, CASP8AP2, GBA1, SERPING1, KLHL22, ATM, VTN, BUB3, USP44, CYFIP2, PSMA8, INS, SERPINA12, IGBP1, SERPINB1, SERPIND1,
RNF34, HSPE1, SENP1, WFIKKN1, ANOS1, OPHN1, NKX3-1, UBE2V2, UBE3A, DDX3X, WNT3A, WNT10B, PERP, USP24, NDUFA13, TIMP1, CRIM1, GCLC, ZNF207, UBB, CCK, CARD18, BIRC8, NODAL, TRIB2,
PSME4, BCL2L13, ATP5IF1, UBC, PSMF1, DLC1, GABARAPL2, SOCS5, PML, RCHY1, RFFL, PSMA6, CD109, PSMD14, PSMD4, USP32, PARK7, C2CD3, SIAH2, SERPINA3, HSPBP1, GSN, ITIH6, SERPINA11, FAS,
USP49, AIFM1, PAK2, PSME1, VEGFA, TNFSF10, CST3, USP43, PRDX3, TMF1, TRAF3, FNIP1, CST8, WFS1, RPS27A, PSMA1, AKT1, PSMA7, CASP9, COMMD1, RACK1, TNFSF14, PROS1, CDK5RAP3, USP17L11,
SPINK13, RB1, SPINT3, WFDC13, DELE1, SPINK4, PPM1F, XDH, CCDC22, AKIRIN2, RAD23B, CSNK1D, SPINK7, ADRM1, PSME2, WNT9A, ESPL1, SIRT1, TAF9, PRICKLE1, GLMN, GIPC1, CDC27, MRTFA, CDK1,
BCAP31, OPRPN, PTPN3, HTRA2, BOK, SUFU, NOD1, CENPE, UBA52, USP28, TRIB1, ITIH2, FHIT, APAF1, LEF1, CAPN3, BUB1B, CDC6, PSMD9, USP40, GSK3B, STIL, PSMD13, SPINT4, CST9L,
CDC16, BBS7, LAMTOR5, ANAPC7, SERPINE1, PSMC5, FBXW11, IFT57, SERPINA9, LCK, ARRB1, SOX2, UBXN1, PRELID1, MAP2K5, PLAUR, MUL1, TRADD, PSMD10, CFLAR, SERPINB5, CCNB1, CLU, FETUB, C3,
BST2, USP25, PSMB5, SPOCK3, PCOLCE, AMBP, GPLD1, KEAP1, RAB23, CARD16, USP8, AQP1, USP17L21, CASP2, FN1, NEK5, PSMA5, CDC20, MAPK12, USP15, WAC, PSMB8, BIRC2, MAD2L2, COA8
